ZBTB37 (zinc finger and BTB domain containing 37)
Homo sapiens, ChEA3 tissue library, brain

Content: genes co-expressed with the factor in samples of this tissue

Co-expressed genes (300):
TAOK1, USP24, BIRC6, ARHGAP5, DST, VPS13C, WDFY3, DDX6, KLHL24, FAT3, ATM, MGAT4C, SMG1, MACF1, PHC3, RALGAPA1, FRYL, NF1, ZNF638, OGT, SPAG9, TIGD1, KIDINS220, SESN3, KPNA5,
CEP170, ZDBF2, TOGARAM1, CSRNP3, RLIM, PLCG2, MIB1, SACS, TTN, WDPCP, CHD9, ERVW-1, ERBIN, BLOC1S6, PCDH9, TMEM45A, ASB3, PPP1R9A, BAZ2B, TMEM182, CYSLTR1, APC, ZNF460, MATR3, QKI,
NBAS, ANKRD36BP2, TULP4, NRSN1, SULT1B1, FAM241A, CFAP54, ZNF483, MAP2, MORC4, ZMYM2, MRPL42, AKR1B15, ORC4, MED13, CHD6, ZSCAN30, ZNF91, TTC3, ALMS1, CLASP2, PIKFYVE, CH17-248H7.2, SCN3A, KCNE4,
HAPSTR1, ZBTB20, HERC1, RABGAP1L, DNAJC10, KMT2C, PTAR1, ARAP2, TNRC6B, PCM1, RDH16, PGAP1, PCNX1, OGA, NBEA, FSIP2, PUS7L, ADGRV1, IGLV8OR8-1, BTAF1, FGD4, RGPD6, RP1-13D10.5, ATP10B, ABCC9,
ANKRD44, MAN2A1, ZFYVE16, RP11-317B17.4, ANK2, RP4-590F24.1, CFLAR, FTO, TET2, TP53BP1, ZNF445, ADGRL3, ZC3H11D, FNBP1L, NEDD4, PTPN4, KYNU, GADL1, TNIK, AL023806.1, TMEM212, VPS13B, LIFR, CTD-2554C21.2, NAV3,
MGA, FUT9, SMG1P3, LRRC7, RYR3, RPS29P26, POTEC, FAM171B, TRPS1, BLTP1, CSMD3, ZNF417, B4GALNT2, ERBB4, DNAH7, RUFY3, DYNC2H1, SMG1P1, HTN1, AP000769.1, TRIM2, CFAP69, EYS, TBC1D8B, CPLANE1,
HECTD1, N4BP2L2, VCPIP1, PARP15, CLN5, AC073135.4, PRELID3BP7, USP9X, UBR5, RPAP2, CCDC125, EIF4E, AFF4, ASTN2, RANBP2, USP34, LYST, LRP6, ARHGAP15, PTK2, TANC2, ZEB2, NSD3, AGO3, FRK,
DZIP3, RP11-749H20.3, ZBTB41, SBF2, HIPK3, SHC4, PCDHA4, HTN3, REV3L, SLC8A1, ACSM2A, OPHN1, KMT2E, MYO9A, PANK3, BRAF, ODF2L, CEP97, RP11-484L7.2, ADGRB3, CDC42BPA, JMY, SEMA3A, AC008072.1, SECISBP2L,
ZNF451, CAPS2, IL1RAPL1, JMJD1C, PIAS1, OR52E8, ALPK1, SPATA6L, ARHGEF12, SNX13, NR2C2, DPYSL2, MPDZ, IGKV2OR2-8, FMO5, IGKV2OR2-2, RFX3, FAM169A, AKT3, WSB1, ROBO2, ACSM2B, ARHGAP21, ATP9B, LRP1B,
FNIP1, UBA6, RAB30, ZDHHC17, APOL4, RP11-124L9.2, SFT2D2, CEP350, PCMTD1, MYORG, USP9Y, CSNK1A1, DNM1P47, KLRD1, RP11-153M7.3, DMD, GRIN2B, DCHS2, ZNF292, DGKI, AMER2, USP33, ZBTB44, TRAPPC11, RAPGEF2,
TCAF2, ZNF780B, SPG11, ZNF532, DMXL2, RP11-126M14.1, TNKS, ACOX1, ASPA, TSC1, OR4C3, TRPM7, WDR17, PPIP5K2, RBM22P12, BRWD1, EPG5, GPATCH2L, NBEAL1, ARID1B, KRTAP9-2, ANKIB1, GPBP1, XRN1, ABCA6,
OSBPL8, EIF4B, UBE2W, OPRM1, ACOT11, AKAP6, RAPGEF6, SMG1P5, RIMKLB, CCDC88A, LSAMP, ADAM32, MIPOL1, ARIH1, GUCY1A2, TBC1D32, EPPIN, HEATR5A, DMXL1, GOLGB1, KANSL1L, ZFYVE9P2, DDX17, FBXO15, SAR1B
